Phenotype: Abnormal lower-limb motor evoked potentials
Species: Homo sapiens
Database: Human Phenotype Ontology gene annotations
Description: An anomaly identified by motor evoked potentials (MEPs) in the leg.
Identifier: HP:0012898
Synonyms: Abnormal motor evoked potentials in the lower limb
Parent terms: is a Abnormal motor evoked potentials

Genes with this phenotype in their diseases (6):
- RTN2 (reticulon 2): Autosomal dominant spastic paraplegia type 12 (ORPHA:100993)
- WASHC5 (WASH complex subunit 5): Autosomal dominant spastic paraplegia type 8 (ORPHA:100989)
- SLC33A1 (solute carrier family 33 member 1): Autosomal dominant spastic paraplegia type 42 (ORPHA:171863)
- UBAP1 (ubiquitin associated protein 1): Autosomal dominant spastic paraplegia type 12 (ORPHA:100993)
- CPT1C (carnitine palmitoyltransferase 1C): Autosomal dominant spastic paraplegia type 73 (ORPHA:444099, frequent)
- KPNA3 (karyopherin subunit alpha 3): Autosomal dominant spastic paraplegia type 37 (ORPHA:171612)
